Organism: Homo sapiens
Source: ChEA3 tissue library, fibroblast
Content: genes co-expressed with the factor in samples of this tissue

Co-expressed genes (300):
COL16A1, ADGRA2, FBLN2, LAMB2, CNOT12, TMEM119, SLIT3, MRC2, RXRA, CTDSP1, ATP8B2, METRNL, CUEDC1, TNRC18, SRC, NUCB1, ZBTB47, VASN, CTIF, OPLAH, CERCAM, THBS2, RP11-958N24.1, TWIST2, ADAM33,
ADAMTS2, PDGFRB, ISLR, DAAM2, UBXN6, ST6GALNAC6, COL1A2, C1RL, OSBPL5, TTC7A, COL8A2, NFATC4, HSPG2, COL12A1, FKBP9, PTK7, ZCCHC24, LRP1, ADM2, CTSZ, SBNO2, TNS2, NDST1, H6PD, NFIX,
COL5A1, CCDC80, PNMA8B, MLLT1, CYTH3, MXRA8, RARA, LMCD1, AC138969.4, ARHGEF2, PXDC1, PLPP3, RP11-1212A22.1, GAS1, LAMP1, ARHGEF25, SLC49A3, MYO1C, ADM, PLXND1, LOXL1, COL6A2, SERPINH1, ADCY7, PKD1,
TAFA5, RAB11FIP3, CSF1, C1R, AEBP1, PKD1P1, PODNL1, WDTC1, ABCA2, ALPK2, IRX5, PODN, NATD1, CACNA1C, HDAC5, RCN3, CD99L2, SLC66A2, SVEP1, CTDSP2, ADGRD1, ADAMTS10, EHBP1L1, STAT6, EMILIN2,
MYO1D, HHIPL1, MXRA5, VDR, RPS6KA2, HDAC7, CALCOCO1, RECK, ADRA2A, EVC, ZNF358, COL1A1, SLC38A10, B3GNT9, VSTM4, SLC6A9, SNX33, ALDH1L2, THRA, KANK2, TLE5, BOC, COL6A1, FKBP10, VSIR,
MTSS2, CHD3, KCTD11, CNTNAP1, PLEKHM2, TNFSF12, COPZ2, LAMA4, PLXNB2, MXRA7, DNAJB2, EML3, SYDE1, SORBS3, TFE3, SNX18, TMEM250, IER5L, PLEKHO2, C6orf89, ITGA11, PTPRM, SNX9, BTBD2, AP2A2,
COL3A1, NUMBL, VGLL3, NFASC, TRIM8, LRP3, ESYT2, DMPK, GNA11, CPXM2, ECM2, PAM, GDPD5, SIRPA, PTH1R, NPIPA1, MEGF6, PCK2, FBN1, NAGLU, FYN, SSC5D, B4GALT2, TBC1D2B, KIRREL1,
CYBRD1, MAN2B2, SKI, LTBP3, IRS2, COLEC12, ATP10A, PLCD3, SLC27A1, BAHCC1, EFEMP2, EMILIN1, ACVRL1, NPEPL1, MIB2, CDC42EP1, ARHGEF40, FOSL2, RNF187, TMEM240, MTCL1, ZFAND3, ABL1, TNFRSF1A, C1QTNF5,
ARAP1, MEGF8, AP2A1, ADCY3, GAA, SGCD, PPP1R9B, ZNF395, NRBP2, MMP2, CD81, GLIS2, HTRA1, MAP3K3, RAD23B, TENM2, CBX7, PRRX2, TBC1D9B, PLXNA1, LZTS2, WIPF1, RAB3IL1, KCNK2, PGRMC2,
NFE2L1, LRP10, RNH1, NDRG1, CSNK1G2, RARG, RABGAP1, SLC2A4RG, WIZ, STIM1, SIX5, DSE, MAN2B1, TIMP2, KIAA0930, PIP5K1C, MBTPS1, COL8A1, FBLN5, ZBTB7A, EFEMP1, LYNX1, IGFBP3, IRX3, SLC12A4,
CD151, IL1R1, ZBTB4, ACE, PARVA, CTSF, CEMIP, AHRR, BCL9L, CYS1, MEIS3, IGFBP4, CYB561, RING1, POFUT2, ADAMTSL4, CD248, SPEG, ZBTB22, RFNG, FBXW5, TRAF7, LTBP2, TESK1, KHNYN,
CDC42EP5, CICP14, C1S, CDC42BPB, BMPER, MGAT1, ATF5, FHIP2B, IRX2-DT, ABHD17A, ZDHHC8, LRRN4CL, DIRAS1, ADAMTSL1, NRN1, RPL28, ZNF865, MKNK2, FAM20C, VPS51, AKT2, MAPKAPK2, FSTL1, PPDPF, USF2

Transcription factor: JDP2 (Jun dimerization protein 2)
